riboflavin kinase activity (GO:0008531)
Homo sapiens, miEAA, GO Annotations indirect mature

microRNAs (64):
hsa-miR-520g-3p, hsa-miR-520c-3p, hsa-miR-15b-5p, hsa-miR-503-5p, hsa-miR-4309, hsa-miR-6506-5p, hsa-miR-93-5p, hsa-miR-6838-5p, hsa-miR-3198, hsa-miR-4534, hsa-miR-495-3p, hsa-miR-372-3p, hsa-miR-520b-3p, hsa-miR-1324, hsa-miR-15a-5p, hsa-miR-8082, hsa-miR-16-5p, hsa-miR-6778-3p, hsa-miR-1289, hsa-miR-302d-3p, hsa-miR-1179, hsa-miR-7107-5p, hsa-miR-302c-3p, hsa-miR-646, hsa-miR-17-5p,
hsa-miR-4423-5p, hsa-miR-106a-5p, hsa-miR-106b-5p, hsa-miR-520e-3p, hsa-miR-5089-5p, hsa-miR-5589-5p, hsa-miR-520d-3p, hsa-miR-373-3p, hsa-miR-186-5p, hsa-miR-374b-3p, hsa-miR-6501-5p, hsa-miR-302e, hsa-miR-519d-3p, hsa-miR-5688, hsa-miR-150-5p, hsa-miR-3663-5p, hsa-miR-103a-3p, hsa-miR-186-3p, hsa-miR-4524a-5p, hsa-miR-20a-5p, hsa-miR-526b-3p, hsa-miR-302a-3p, hsa-miR-195-5p, hsa-miR-20b-5p, hsa-miR-619-5p,
hsa-miR-1234-3p, hsa-miR-4524b-5p, hsa-miR-4781-3p, hsa-miR-6514-5p, hsa-miR-497-5p, hsa-miR-4294, hsa-miR-6131, hsa-miR-744-3p, hsa-miR-4731-5p, hsa-miR-424-5p, hsa-miR-520h, hsa-miR-3976, hsa-miR-302b-3p, hsa-miR-520a-3p
